Hypophosphatemic Rickets, Autosomal Recessive, 1
Homo sapiens, Rat Genome Database disease ontology annotations

Identifier: DOID:9001514
Synonyms: ARHP; ARHR; ARHR1; Hypophosphatemia, Autosomal Recessive
Parent terms: is a autosomal recessive hypophosphatemic rickets
Evidence codes: EXP inferred from experiment; IAGP association of genotype and phenotype

Genes annotated directly (1):
- DMP1 (dentin matrix acidic phosphoprotein 1): EXP from CTD; IAGP from OMIM
